# decreased interphase microtubule nucleation

Organism: Schizosaccharomyces pombe
Source: PomBase single-locus phenotype annotations

A cellular process phenotype observed in the vegetative growth phase of the life cycle in which nucleation of cytoplasmic microtubules occurs to a lower extent than normal during interphase of the mitotic cell cycle.

Genes whose perturbation gives this phenotype (2):
- alp14 (microtubule polymerase alp14): alp14-26 (amino_acid_mutation, Not assayed or wild type, microscopy) PMID:31618856
- mto1 (gamma tubulin complex linker Mto1): mto1-9A2 (amino_acid_mutation, Not assayed or wild type, microscopy) PMID:19001497

Identifier: FYPO:0005694
Synonyms: decreased cytoplasmic microtubule nucleation during mitotic interphase; decreased interphase cytoplasmic microtubule nucleation; decreased interphase microtubule nucleation during vegetative growth; decreased microtubule nucleation during interphase of mitotic cell cycle; decreased microtubule nucleation during mitotic interphase; reduced interphase microtubule nucleation
Parent terms: is a decreased microtubule nucleation during vegetative growth
